# hypomyelinating leukodystrophy 20

Organism: Homo sapiens
Source: Rat Genome Database disease ontology annotations
Evidence codes: IAGP association of genotype and phenotype

A hypomyelinating leukodystrophy characterized by progressive loss of developmental milestones starting at about 12 to 16 months of age after normal early development that has material basis in homozygous or compound heterozygous mutation in CNP on chromosome 17q21.2.

Genes annotated directly (1):
- CNP (2',3'-cyclic nucleotide 3' phosphodiesterase): IAGP from ClinVar; IAGP from OMIM; IAGP from ClinVar PMID:25741868

Identifier: DOID:0112153
Synonyms: CNP-RELATED CONDITION; HLD20
Parent terms: is a autosomal recessive disease; is a hypomyelinating leukodystrophy
